Organism: Schizosaccharomyces pombe
Source: Gene Ontology annotations
Aspect: biological process
Evidence codes: IEA electronic annotation

Genes annotated directly (1):
- clp1 (Cdc14 family protein phosphatase Clp1): involved in, IEA

Further genes annotated to more specific terms (26):
sds23, cdc11, sty1, pdk1, pck1, rgf3, mob1, plo1, gef1, cdc16, ppk18, scd1, shk1, cdc7, kin1, pom1, rho1, igo1, ppc89, spg1, etd1, cdc2, cdc42, ppb1, rga7,
sid2

GO term: regulation of cytokinetic process
Any process that modulates the frequency, rate or extent of a cytokinetic process.
Identifier: GO:0032954
Parent terms: is a regulation of cell cycle process
Regulates: regulates cytokinetic process
Child terms with annotated genes: regulation of actomyosin contractile ring contraction (6); regulation of cell septum assembly (15); regulation of mitotic cytokinetic process (24); regulation of cytokinesis, site selection (7); regulation of cytokinesis, actomyosin contractile ring assembly (10)
